neuromast hair cell development
Danio rerio, ZFIN single-gene phenotypes, by affected structure or process

The process whose specific outcome is the progression of a neuromast hair cell over time, from its formation to the mature structure. A neuromast hair cell is a hair cell that acts as a sensory receptor of the neuromast; it is morphologically polarized as a result of the relative position of the single kinocilium and the clusters of stereocilia on its apical surface. Cell development does not include the steps involved in committing a cell to a specific fate.

Identifier: GO:0035675
Parent terms: is a neuron development; part of neuromast hair cell differentiation
Child terms with annotated genes: anterior lateral line neuromast hair cell development (1); posterior lateral line neuromast hair cell development (6); neuromast hair cell morphogenesis (4)
Aspect: biological process

Genes whose perturbation gives this phenotype (2):
- hdac3 (histone deacetylase 3): (disrupted) s356tTg + MO1-hdac3 ZDB-PUB-150924-6
- insm1a (INSM transcriptional repressor 1a): (disrupted) s356tTg + MO4-tp53 + MO5-insm1a ZDB-PUB-170822-6

Further genes annotated to more specific terms (8):
cacna1da cdh23 emx2 itga8 ndrg2 pcdh15a s1pr2 slc17a8
